salmeterol xinafoate
Homo sapiens, DSigDB

Evidence: PubChem bioassay activity

Targets (11):
- ADRB2 (adrenoceptor beta 2): EC50_MICROM 0.00449 uM; Potency 23.1093 uM
- AHR (aryl hydrocarbon receptor): Potency 26.6032 uM; AhR Potency (uM) 29.8493 uM
- CYP19A1 (cytochrome P450 family 19 subfamily A member 1): Potency 26.6032 uM
- EHMT2 (euchromatic histone lysine methyltransferase 2): Potency 35.4813 uM
- GALR3 (galanin receptor 3)
- IDH1 (isocitrate dehydrogenase (NADP(+)) 1): Potency 16.3601 uM
- KCNH2 (potassium voltage-gated channel subfamily H member 2): Potency 3.5481 uM
- PTGER2 (prostaglandin E receptor 2)
- TDP1 (tyrosyl-DNA phosphodiesterase 1): Potency 5.9569 uM; Potency 7.4993 uM; Potency 12.9953 uM
- THPO (thrombopoietin): Potency 10.0 uM
- TP53 (tumor protein p53): Potency 12.5893 uM
